Compound: diltiazem
Species: Homo sapiens
Database: DSigDB
Evidence: PubChem bioassay activity

Targets (2):
- CYP3A4 (cytochrome P450 family 3 subfamily A member 4): Potency 3.9811 uM
- TDP1 (tyrosyl-DNA phosphodiesterase 1): Potency 26.6086 uM
